Organism: Homo sapiens
Source: miEAA, miRWalk Pathways mature

microRNAs (20):
hsa-miR-24-3p hsa-miR-155-5p hsa-miR-92b-3p hsa-miR-1-3p hsa-miR-183-5p hsa-miR-181a-5p hsa-miR-331-3p hsa-miR-124-3p hsa-miR-16-5p hsa-miR-26b-5p hsa-miR-17-3p hsa-miR-15a-5p hsa-miR-744-5p hsa-miR-1226-3p hsa-let-7b-5p hsa-miR-346 hsa-miR-193b-3p hsa-miR-335-5p hsa-miR-92a-3p hsa-miR-30a-5p

microRNA set: WP100 Glutathione metabolism
